Organism: Rattus norvegicus
Source: miEAA, GO Annotations indirect mature

microRNAs (28):
rno-miR-1-3p, rno-miR-106b-5p, rno-miR-130a-3p, rno-miR-132-3p, rno-miR-135a-5p, rno-miR-144-3p, rno-miR-146a-5p, rno-miR-146b-5p, rno-miR-150-5p, rno-miR-15b-5p, rno-miR-16-5p, rno-miR-190a-5p, rno-miR-21-3p, rno-miR-21-5p, rno-miR-212-3p, rno-miR-216a-5p, rno-miR-26a-5p, rno-miR-26b-5p, rno-miR-27b-3p, rno-miR-290, rno-miR-30a-5p, rno-miR-30b-5p, rno-miR-30c-5p, rno-miR-30e-5p, rno-miR-34a-5p,
rno-miR-351-5p, rno-miR-382-5p, rno-miR-93-5p

microRNA set: negative regulation of G1/S transition of mitotic cell cycle (GO:2000134)
